Disease: Wolfram syndrome 1
Species: Mus musculus
Database: Rat Genome Database disease ontology annotations
Description: An autosomal recessive disease that is characterized by diabetes mellitus, optic atrophy, and deafness as well as various other possible disorders and has material basis in autosomal recessive inheritance of homozygous or compound heterozygous mutation in the WFS1 gene on chromosome 4p16.1.
Identifier: DOID:0110629
Synonyms: diabetes mellitus AND insipidus with optic atrophy AND deafness; WFS1
Parent terms: is a autosomal recessive disease; is a Wolfram syndrome
Evidence codes: IAGP association of genotype and phenotype; ISO sequence orthology

Genes annotated directly (1):
- Wfs1 (wolframin ER transmembrane glycoprotein): IAGP from MouseDO; ISO from OMIM; ISO from ClinVar PMID:10521293
